# SIRPA

Organism: Homo sapiens
Source: miEAA, miRTarBase mature

microRNAs (43):
hsa-miR-106a-5p hsa-miR-1245a hsa-miR-1251-5p hsa-miR-1262 hsa-miR-1287-3p hsa-miR-1293 hsa-miR-140-5p hsa-miR-141-5p hsa-miR-17-5p hsa-miR-203b-5p hsa-miR-20a-5p hsa-miR-2355-5p hsa-miR-3165 hsa-miR-323a-5p hsa-miR-363-5p hsa-miR-3689d hsa-miR-3943 hsa-miR-4259 hsa-miR-4286 hsa-miR-4323 hsa-miR-4460 hsa-miR-4483 hsa-miR-4509 hsa-miR-4536-5p hsa-miR-4701-3p
hsa-miR-4744 hsa-miR-5684 hsa-miR-615-3p hsa-miR-6718-5p hsa-miR-6731-3p hsa-miR-6736-5p hsa-miR-6741-5p hsa-miR-6745 hsa-miR-6756-5p hsa-miR-6766-5p hsa-miR-6769a-3p hsa-miR-6777-3p hsa-miR-6783-5p hsa-miR-6851-5p hsa-miR-6880-5p hsa-miR-7847-3p hsa-miR-8071 hsa-miR-876-3p
